positive regulation of mitotic cell cycle spindle assembly checkpoint
Candidozyma auris, Gene Ontology annotations

Any process that increases the rate, frequency, or extent of the mitotic cell cycle spindle assembly checkpoint, a cell cycle checkpoint that delays the metaphase/anaphase transition of a mitotic nuclear division until the spindle is correctly assembled and chromosomes are attached to the spindle.

Identifier: GO:0090267
Parent terms: is a positive regulation of cell cycle process; is a positive regulation of spindle checkpoint; is a regulation of mitotic cell cycle spindle assembly checkpoint
Regulates: positively regulates mitotic spindle assembly checkpoint signaling
Aspect: biological process
Evidence codes: IEA electronic annotation

Genes annotated directly (1):
- B9J08_001348: acts upstream of or within, IEA
